# Cdx1 (caudal type homeobox 1)

Organism: Mus musculus
Source: RegNetwork

Targets (12):
Akp3, Alx4, Ccnd1, Dlx1, Gtf2e1, Muc4, Nkx2-3, Pcna, Sis, Tbp, Wnt3a, Zfp82
